Organism: Homo sapiens
Source: Human Phenotype Ontology gene annotations

Genes with this phenotype in their diseases (1):
- SPG11 (SPG11 vesicle trafficking associated, spatacsin): Autosomal recessive spastic paraplegia type 11 (ORPHA:2822, occasional)

Phenotype: Hypothalamic atrophy
Partial or complete wasting (loss) of hypothalamus tissue that was once present.
Identifier: HP:0025058
Synonyms: Atrophy of the hypothalamus
Parent terms: is a Abnormal hypothalamus morphology
